Compounds and their targets, DGIdb
Organism: Homo sapiens
Each line gives the genes, then the name.

CDK1 (TTD); CDK2 (TTD); CDK4 (TTD) -> Pyrrolo[2,3-d]pyrimidine derivative 9
CDK1 (TTD); CDK2 (TTD); CDK5 (TTD) -> Naphthyridine and isoquinoline derivative 1
CDK1 (TTD); CDK4 (TTD) -> P-276
CDK1 (TTD); CDK4 (TTD) -> Pyrrolo[2,3-d]pyrimidine derivative 10
CDK1 (inhibitor; GuideToPharmacology) -> CDK1 INHIBITOR
CDK1 (inhibitor; GuideToPharmacology); CDK2 (inhibitor; GuideToPharmacology) -> CDK2 INHIBITOR III
CDK1 (inhibitor; GuideToPharmacology); CDK2 (inhibitor; GuideToPharmacology) -> COMPOUND 5G [PMID: 36385925]
CDK1 (inhibitor; GuideToPharmacology); CDK5 (inhibitor; GuideToPharmacology); CDK2 (inhibitor; GuideToPharmacology) -> RO3306
CDK1 (inhibitor; GuideToPharmacology); GSK3B (inhibitor; GuideToPharmacology) -> 2-({6-[(3-CHLOROPHENYL)AMINO]-9-ISOPROPYL-9H-PURIN-2-YL}AMINO)ETHANOL
CDK1 (inhibitor; GuideToPharmacology); GSK3B (inhibitor; GuideToPharmacology) -> ALSTERPAULLONE 2-CYANOETHYL
CDK12 (JAX-CKB); ATM (JAX-CKB); ATR (inhibitor; GuideToPharmacology) -> CAMONSERTIB
CDK18 (inhibitor; GuideToPharmacology); CDC7 (inhibitor; GuideToPharmacology) -> COMPOUND 77 [PMID: 24793884]
CDK19 (inhibitor; GuideToPharmacology); CDK8 (inhibitor; GuideToPharmacology) -> JH-VIII-49
CDK2 (DTC) -> FR-901464
CDK2 (DTC) -> KB07
CDK2 (DTC) -> GOSSYPETIN-8-GLUCOSIDE
CDK2 (DTC) -> GAMMA-PROPARGYLAMINO-ATP
CDK2 (NCI) -> O-CHLOROACETYLCARBAMOYLFUMAGILLOL
CDK2 (NCI) -> PURINE ANTAGONIST
CDK2 (TTD) -> 4-amino-3,5-di-substituted-thiazole derivative 1
CDK2 (TTD) -> Fluorinated compound 1
CDK2 (TTD); CDK3 (TTD); CDK9 (TTD) -> Nitrogen mustard derivative 1
CDK2 (TTD); CDK4 (TTD) -> Palbociclib/ribociclib analog 1
CDK2 (TTD); CDK6 (TTD); CDK4 (TTD) -> INOC-005
CDK2 (TTD); CDK7 (TTD) -> Pyrazolo-triazine derivative 2
CDK2 (TTD); CDK9 (TTD) -> Alkyl sulfone derivative 1
CDK2 (TTD); CDK9 (TTD) -> Diaryl amine derivative 1
CDK2 (TTD); CDK9 (TTD) -> N-phenyl-pyrimidin-4-amine derivative 1
CDK2 (TTD); CDK9 (TTD) -> 1,5-di-substituted pyridine derivative 1
CDK2 (TTD); CDK9 (TTD) -> 4-(thiazol-5-yl)-pyrimidine derivative 1
CDK2 (TTD); CDK9 (TTD) -> 5-fluoro-N-(pyridin-2-yl)pyridin-2-amine derivative 1
CDK2 (TTD); CDK9 (TTD) -> Flavopiridol analog 1
CDK2 (TTD); CDK9 (TTD) -> N-(pyridin-2-yl)pyrimidin-4-amine derivative 2
CDK2 (TTD); CDK9 (TTD) -> PMID26161698-Compound-25
CDK2 (TTD); HDAC1 (TTD) -> Isosteric imidazolyl pyrimidine derivative 1
CDK2 (TTD); HDAC9 (TTD) -> Indole-based analog 11
CDK2 (TTD); HDAC9 (TTD) -> Aniline derivative 1
CDK2 (TTD, TdgClinicalTrial) -> CDK INHIBITOR AT7519
CDK2 (inhibitor; CancerCommons, TTD, TdgClinicalTrial); CDK7 (inhibitor; CancerCommons, TTD, TdgClinicalTrial); CDK9 (inhibitor; CancerCommons, TTD, TdgClinicalTrial) -> SNS-032
CDK2 (inhibitor; GuideToPharmacology) -> TAGTOCICLIB
